Compound: PD000608
Species: Homo sapiens
Database: Probes & Drugs

Targets (11):
- AKR1B1 (aldo-keto reductase family 1 member B): biochemical pActivity 6.0
- ALDH1A1 (aldehyde dehydrogenase 1 family member A1): biochemical pActivity 4.4
- ALOX15 (arachidonate 15-lipoxygenase): biochemical pActivity 4.7
- CYP3A4 (cytochrome P450 family 3 subfamily A member 4): biochemical pActivity 5.8
- HPGD (15-hydroxyprostaglandin dehydrogenase): biochemical pActivity 4.8
- HSD17B10 (hydroxysteroid 17-beta dehydrogenase 10): biochemical pActivity 4.6
- KDM4E (lysine demethylase 4E): biochemical pActivity 4.45
- MAPK1 (mitogen-activated protein kinase 1): biochemical pActivity 4.5
- MAPT (microtubule associated protein tau): biochemical pActivity 4.62
- RORC (RAR related orphan receptor C): biochemical pActivity 5.0
- THRB (thyroid hormone receptor beta): biochemical pActivity 4.45
